Organism: Drosophila melanogaster
Source: Gene Ontology annotations
Aspect: biological process
Evidence codes: IBA biological aspect of ancestor

Genes annotated directly (2):
- Tom20 (Translocase of outer membrane 20): involved in, IBA
- tomboy20 (tomboy20): involved in, IBA

GO term: tRNA import into mitochondrion
The process in which a tRNA is transported from the cytosol into the mitochondrial matrix.
Identifier: GO:0016031
Synonyms: cytoplasmic tRNA import into mitochondria; cytoplasmic tRNA transport into mitochondrion; cytoplasmic tRNA, mitochondrial import
Parent terms: is a RNA import into mitochondrion; is a tRNA transport
